exoribonuclease II activity
Canis lupus familiaris, Gene Ontology annotations

Catalysis of the reaction: RNA + H2O = 5'-phosphomononucleotides. Cleaves RNA in the 3' to 5' direction.

Identifier: GO:0008859
Synonyms: RNase II activity
Parent terms: is a 3'-5'-RNA exonuclease activity
Aspect: molecular function
Evidence codes: IEA electronic annotation

Genes annotated directly (2):
- DIS3L (DIS3 like exosome 3'-5' exoribonuclease): enables, IEA
- ERI1 (exoribonuclease 1): enables, IEA
